# PMC7531330-Table 3.xlsx-Down-Supplementary Table S3 Downregulated Genes In RNA-seq Data From HTC116 P53 Transfected Cell Line

Organism: Homo sapiens
Source: Enrichr library Rummagene signatures
Set type: gene sets mined from supplementary tables of open-access papers
Resource: https://rummagene.com/

Labelled down (169):
ABCA1, ABLIM2, ADPRM, ALG10, ALG10B, ANK1, ANK3, ANTXR2, AQP3, ATF7, ATOSB, BCL2, BCL6, BTD, CACNA1B, CCDC136, CCDC92, CCDC9B, CCNG2, CDKL5, CFAP44, CLDN23, CMTM8, CNTLN, COL11A2,
COL4A3, COL7A1, CPT1B, CREBRF, CYP4F3, CYS1, CYTH4, DAPK2, DDIT4L, DEPTOR, DISP2, DNAH1, DNAJB9, DNER, DPP4, DSC2, E2F5, EEFSEC, ENPEP, ENPP5, EPB41L4A, EPHA4, EPHB3, ERMAP, FAM227B,
FAM241A, FAT4, FBXO32, FCHO2, FGFBP1, FKBP11, FN1, FOLR1, FRMD3, GALNT4, GAS7, GJB5, GKAP1, GLDN, GOLPH3L, GPR37, GPR39, GRAMD2B, GRID1, GTF2IRD2, GTF2IRD2B, HMCN1, HOXB3, HR, HS3ST3B1,
HSPA2, IGF2, KDM7A, KLHL24, KLRC2, KLRC4, LCA5, LOXL2, LRP1, MAMDC4, MAML2, MAML3, MEX3A, MINAR1, MLLT3, MTERF2, MTMR11, MXD1, NBEA, NDRG4, NEBL, NEMP2, NFATC4, NR4A2, OPHN1,
ORMDL1, OTUD1, PAIP2B, PANK1, PBXIP1, PCDHAC1, PCOLCE2, PDGFRL, PDSS2, PELI2, PLBD2, PLCB1, PNRC1, POC1B-GALNT4, PPFIA4, PROB1, RAB43, RASA4, RASA4B, REPS2, RERE, RGS17, RGS6, RGS9, RHOU,
RILPL2, ROR1, RYR1, SAMD13, SATB1, SEMA3D, SEMA4G, SEPTIN3, SERPINA5, SLC29A4, SLC2A12, SLC2A14, SLC2A3, SLC5A3, SLCO1B1, SLCO1B3, SLCO1B7, SLPI, SMAD6, ST6GALNAC2, ST7L, SYCP2L, SYNM, TAPT1, TCP11L2,
TMBIM4, TMEM144, TMLHE, TRDMT1, TRPC1, TVP23B, TVP23C, TVP23C-CDRT4, VWA5A, WARS2, XYLT1, YPEL2, ZKSCAN3, ZKSCAN4, ZNF711, ZNF780A, ZNF780B, ZNF880, ZSWIM6

Study: PMC7531330
